Autoimmune Thyroiditis
Homo sapiens, Enrichr library GeDiPNet 2023

Set type: genes associated with a disease
Resource: http://gedipnet.bicnirrh.res.in/

Genes (48):
FUT2, SLC25A27, BACH2, ADCY7, LINC00993, AP4B1-AS1, LPP, CYP21A2, CARD9, LURAP1L, LINC01250, PTPN22, BCL2L15, ADGRL2, MAGI3, TNFSF15, GPR35, CFB, TRIM31, IL23R, IGF2-AS, DAG1, TSHR, ATG16L1, FNBP1,
BTNL2, TG, TAP2, SMAD3, NKD1, CRB1, LINC00243, INS-IGF2, IL2RA, ANKRD55, MIR3681HG, CARINH, ATXN2L, C1orf141, TSBP1-AS1, ERAP2, LRRK2, VAV3, ZFAT, SUOX, ANKRD30A, ZMIZ1, FCRL3
